Therapeutic Target Database, literature-reported target

Drugs by highest clinical status
Investigative: Borrelidin (inhibitor)

Function: More than 200 substrates have been identified. This protein is essential for the completion of the start, the controlling event, in the cell cycle.
Class: Kinase
Synonyms: YBR160W; YBR1211; SRM5; HSL5; Cyclindependent kinase 1 of Saccharomyces cerevisiae; Cell division protein kinase 1; Cell division control protein 28; CDK1 of Saccharomyces cerevisiae; CDK1; CDC28
Gene: Saccha CDC28
Target: Saccharomyces Cell division control protein 28 (Saccha CDC28)
